dihydropyrimidine dehydrogenase (NADP+) activity
Bos taurus, Gene Ontology annotations

Catalysis of the reaction: 5,6-dihydrouracil + NADP+ = uracil + NADPH + H+.

Identifier: GO:0017113
Synonyms: dihydropyrimidine dehydrogenase activity
Parent terms: is a oxidoreductase activity, acting on the CH-CH group of donors, NAD or NADP as acceptor
Aspect: molecular function
Evidence codes: IBA biological aspect of ancestor; IDA direct assay; IEA electronic annotation; ISS sequence or structural similarity

Genes annotated directly (1):
- DPYD (dihydropyrimidine dehydrogenase): enables, IDA PMID:8373446; IBA; IEA; ISS
